# LCOR (ligand dependent nuclear receptor corepressor)

Organism: Homo sapiens
Source: ChEA3, Enrichr query co-occurrence library
Content: the 300 genes that most often appear with the factor in gene lists submitted for enrichment analysis

Co-occurring genes (298):
NCOA3, NFAT5, CHD9, CPEB4, TAOK1, LPP, KMT2C, TRAF3, TNRC6B, EGR1, MBNL1, CHD6, JMJD1C, ZFHX3, FEM1C, CDK6, NIPBL, PHIP, PDPK1, ZBTB20, HOOK2, TET2, RICTOR, PXDN, HHAT,
ARID5B, HOOK1, SRCAP, BHLHE40, AFF4, MED13, IGF1R, CREBRF, ATRX, KLF6, AURKB, CEP350, XRN1, NRIP1, JARID2, NUFIP2, HIPK2, LNPEP, ASH1L, BMPR2, HIPK3, CHD2, SMG1, UTRN, ANKRD12,
ATXN1, NR3C1, BAZ2B, NFIA, VPS13C, ARRDC3, AGO2, AHNAK, CTDSP2, WNK1, DST, PIK3R1, TRPS1, KMT2A, GNPDA1, ZNF292, MGAM, CDKN1A, MED13L, ARID2, CLOCK, MAP3K1, BBX, BRWD1, FOXO3,
NCOA2, BPTF, ROCK2, MAP3K2, UBN2, KAT6A, HOOK3, KLF12, PHF3, SKIL, TNPO1, ERBIN, NFIB, BIRC6, RORA, CHD7, CBL, FOS, IL6ST, JUN, DDIT4, HNRNPU, LRIG1, MIB1, NF1,
ABHD2, PRRC2C, CCNT2, SLC38A2, ARID1A, EP300, CREB1, MELTF, RREB1, ABCA1, PKN1, MAP1B, FNDC3B, PSD3, ARHGAP5, HIF1A, PRKCSH, MACF1, AFF1, ZNF148, AAK1, ZEB1, APC, KMT2E, ELK4,
SESN3, ATP2B1, POLR1G, ARID4B, PTEN, KLF7, BRWD3, CEMIP2, HELZ, KLHL24, CD2AP, THBS1, RAPGEF2, REV3L, KIF1B, CHD1, BTG2, KAT6B, MYCBP2, PIGU, DICER1, QSER1, FZD9, CCND2, ARHGEF12,
TXNIP, SBNO1, FNIP1, ARID1B, FOXP1, BRIP1, EFNA2, POU2F1, OSBPL8, CNOT6L, FOXN2, AKT3, PKN2, NLRP6, FOXN3, DMXL1, MKLN1, INO80D, FNDC3A, TCF7L2, MAN1A2, TBL1XR1, PAG1, RSF1, EEA1,
PTPN18, ZMAT3, CELSR1, BCL6, FGD4, DUSP12, RFX3, LRP6, TNRC6A, MYO5A, ARL5B, DUSP6, AKAP13, REL, LYST, SPEN, RFX7, FRYL, DPYSL2, ETS1, ZSWIM6, SLC4A7, SLC38A1, PFKFB3, TSC22D2,
MDM2, PHC3, FBXW7, STRN, BACH2, MEF2C, CCSER2, ZEB2, UHMK1, MKI67, MBNL2, DENND1B, CREBBP, ZFP36L1, VPS13B, KLF9, LIFR, N4BP2, INSL6, PIK3C2A, AHR, IRF2BP2, STAG2, DDR2, CPEB2,
ASAP1, BCLAF1, HYCC2, ABL2, ANK3, RALGPS2, GATAD2B, FYN, FNBP1L, HECA, SOX4, RUNX1, ZC3H12C, EDEM3, COLEC11, ARHGAP12, ATAD2B, MIER3, ADD3, NBEAL1, NAV2, NIN, RERE, IRS2, SGK1,
RAB8B, KLF3, KDM7A, HIVEP2, USP34, PTP4A1, ARHGAP21, TRIM33, CELF2, WSB1, SH3PXD2A, SLC7A11, SP1, ZKSCAN1, TNS3, VEGFA, PDE4D, ROCK1, PTP4A3, CHEK2, VPS13A, ETNK1, ITM2C, SERPINB8, MDM4,
PIKFYVE, ATP2B4, UBR3, NOTCH2, ZBTB41, TEAD1, ZBTB44, DAAM1, NEDD4L, ATF7IP, PCNX1, KLF4, AKAP9, LDLR, ATM, MINDY2, GNA13, RNF38, PBX1, MRTFA, SPTBN1, CCND1, PPP1R12A
